GO term: protein serine kinase activity (using GTP as donor)
Species: Macaca mulatta
Database: Gene Ontology annotations
Description: Catalysis of the reactions: GTP + L-seryl-[protein] = GDP + H+ + O-phospho-L-seryl-[protein].
Identifier: GO:0106264
Parent terms: is a protein kinase activity
Aspect: molecular function
Evidence codes: IEA electronic annotation

Genes annotated directly (1):
- PCK1 (phosphoenolpyruvate carboxykinase 1): enables, IEA
